Transcription factor: PROP1 (PROP paired-like homeobox 1)
Species: Homo sapiens
Database: ChEA3, GTEx co-expression library
Content: the 300 genes whose expression follows the factor's most closely across GTEx samples

Co-expressed genes (300):
LHX3, IGSF1, POU1F1, COL22A1, SIX6, PRL, MYO15A, COL11A2, ARHGAP36, NEUROD4, BAIAP3, CHST8, ASIC4, KSR2, PLD3, LINC00632, CHGB, HTATSF1, VWA7, GPR50-AS1, MIR7-3HG, LINC01201, LHB, POMC, NNAT,
SCG5, GNB3, BPIFB3, GH1, GPR50, ARFGAP1, CGA, PCSK1N, INSM1, GJB7, TGFBR3L, QSOX2, PHF21B, FAM163A, TMEM63C, RIMBP2, RTBDN, ZNF10, REC8, UNC79, TTC3, NLRP1, C21orf58, CELF3, PTPRN,
ZNF667, AHI1, GHSR, RAX2, FSHB, GHRHR, PAXBP1-AS1, P4HTM, CUL7, DPH1, CFAP91, TP53BP1, SLC4A8, ATP8A2, EME2, LINC01586, COL9A2, SEZ6L2, IRS4, OR10G3, TRPC3, UGT2A1, OTOS, CDRT4, NSG1,
ZP1, C2orf15, GNAS, CELSR3, MIAT, GOLGA2, GPR61, CERK, FBXO16, LINC00665, PHC1, PLXNA3, MAGED1, AGO3, TBX19, RTEL1, VWDE, EOLA1-DT, TRHR, RTL5, CUTA, ZSCAN1, P3H3, ZFR2, SYNGAP1,
CHD5, UGT2A2, CRHR1, EMC10, DRD2, PRR36, NAALAD2, GCK, CEP126, CFAP47, TMEM61, VWA5B1, TMEM179, FOXO6, SMPD4, AMPD2, CNGA3, COG7, LINC01567, L3MBTL1, AP1G2, RNF224, GNRHR, LINC01257, TSHB,
FFAR4, IFT27, ARMCX2, RADX, TPH2, DZIP3, ZBTB9, CLDN9, PPP1R37, WDR17, AP3D1, CBARP, CDKN2A, COQ8B, ATP6V0E2-AS1, PRLHR, GPR148, HDAC6, MEG3, MEG9, HFM1, NCOR2, ABCC8, YIPF2, GPR173,
MATCAP1, UNC13A, TUSC3, UNC80, ABHD16A, PCDHB1, NISCH, MAGEF1, LRRC74BNL, C14orf39, TNRC6A, SLC25A14, GOLGA3, MDK, DMRTC1B, CPSF7, SCG2, DLK1, PTPN23, MIR1179, TAC4, CFC1, CTBP1, TRO, RIIAD1,
TSPYL2, RIC3, SPIRE2, MELTF-AS1, NTN5, MADD, C17orf107, PEG10, TUB, CRMP1, ZDBF2, ZNF540, C19orf81, CIRBP, ABCA7, IFT172, BICDL1, SGSM2, OTOG, CFAP95, ALK, JAKMIP3, TSC2, TENM4, ZNF157,
NAA40, LINC00052, FLVCR1, COG6, TMEM244, LZTR1, AVPR1B, GRM6, AP3B2, LINC01776, SYNE4, TMEM198, CPEB1-AS1, FOCAD, HES6, LINC02082, RING1, CITED1, SLC22A17, CACNA1D, MIR503HG, ZNF780B, PCNX2, RALGDS, LRP2BP,
NPDC1, SLC7A14, RAB3B, TCEAL6, DNAJC3-DT, PTOV1, VEPH1, RHBDD2, FANCL, REPS1, KNDC1, ALOX12P2, SYT14, ZNF23, GALR1, TMC2, BLTP1, MEAF6, TMEM175, CARMIL3, DMRTA2, SPINT2, MIR200CHG, MARCHF9, GPR19,
XRCC1, TTC8, FZR1, CCDC30, CCDC24, PCDHA2, MAP6, SLC25A27, MBTPS1, ABCB8, RPH3AL, CSHL1, ICA1L, RAB36, MBD6, TUBGCP6, ZSWIM8, BEX1, EFHC1, PLAGL1, RNF139-DT, RNF212, SAMD11, CPT1C, SYT7,
CCR10, MAGED2, GSE1, NAT16, PILRB, GSTO2, LINC00269, BSCL2, EYA1, CELF6, B9D1, MANEAL, ZMAT1, TRRAP, CDK5RAP3, PRR12, EXTL3-AS1, IFT80, DRC4, SCFD1, PLEKHA6, ETV5, RASD1, RFX1, LMX1A
